Set: Th17 (id:599)
Species: Homo sapiens
Database: Enrichr library HuBMAP ASCT plus B augmented w RNAseq Coexpression
Set type: marker genes of a cell type
Resource: https://hubmapconsortium.github.io/ccf-asct-reporter/

Genes (108):
- IL2RG (interleukin 2 receptor subunit gamma)
- TRAF3IP3 (TRAF3 interacting protein 3)
- GIMAP5 (GTPase, IMAP family member 5)
- CD40LG (CD40 ligand)
- CD3E (CD3 epsilon subunit of T-cell receptor complex)
- MYO1F (myosin IF)
- CD5 (CD5 molecule)
- JAML (junction adhesion molecule like)
- PLAC8 (placenta associated 8)
- TRAV13-1 (T cell receptor alpha variable 13-1)
- TRAV8-6 (T cell receptor alpha variable 8-6)
- CD6 (CD6 molecule)
- TAGAP (T cell activation RhoGTPase activating protein)
- CD52 (CD52 molecule)
- TRAV14DV4 (T cell receptor alpha variable 14/delta variable 4)
- TRBV9 (T cell receptor beta variable 9)
- CYTH4 (cytohesin 4)
- TIGIT (T cell immunoreceptor with Ig and ITIM domains)
- BIN2 (bridging integrator 2)
- NKG7 (natural killer cell granule protein 7)
- TRAV9-2 (T cell receptor alpha variable 9-2)
- TRBV20-1 (T cell receptor beta variable 20-1)
- P2RY10 (P2Y receptor family member 10)
- CTSW (cathepsin W)
- CARHSP1 (calcium regulated heat stable protein 1)
- TRBV19 (T cell receptor beta variable 19)
- TRBV3-1 (T cell receptor beta variable 3-1)
- VNN2 (vanin 2)
- PSTPIP1 (proline-serine-threonine phosphatase interacting protein 1)
- PRF1 (perforin 1)
- SELL (selectin L)
- TRAV21 (T cell receptor alpha variable 21)
- ZNF831 (zinc finger protein 831)
- GZMA (granzyme A)
- LCK (LCK proto-oncogene, Src family tyrosine kinase)
- GZMK (granzyme K)
- TRGV10 (T cell receptor gamma variable 10 (non-functional))
- CD3G (CD3 gamma subunit of T-cell receptor complex)
- ACAP1 (ArfGAP with coiled-coil, ankyrin repeat and PH domains 1)
- DOK2 (docking protein 2)
- SNX20 (sorting nexin 20)
- TRBV7-9 (T cell receptor beta variable 7-9)
- SORL1 (sortilin related receptor 1)
- CD7 (CD7 molecule)
- UBASH3A (ubiquitin associated and SH3 domain containing A)
- CD244 (CD244 molecule)
- GIMAP1 (GTPase, IMAP family member 1)
- ZAP70 (zeta chain of T cell receptor associated protein kinase 70)
- CD3D (CD3 delta subunit of T-cell receptor complex)
- ANXA1 (annexin A1)
- FCRL6 (Fc receptor like 6)
- TRDC (T cell receptor delta constant)
- TRAC (T cell receptor alpha constant)
- GZMB (granzyme B)
- CD48 (CD48 molecule)
- TRAV12-1 (T cell receptor alpha variable 12-1)
- LTB (lymphotoxin beta)
- C16orf54 (chromosome 16 open reading frame 54)
- GBP5 (guanylate binding protein 5)
- TRAV12-2 (T cell receptor alpha variable 12-2)
- GNLY (granulysin)
- GZMM (granzyme M)
- ITK (IL2 inducible T cell kinase)
- SIRPG (signal regulatory protein gamma)
- PTPRCAP (protein tyrosine phosphatase receptor type C associated protein)
- AOAH (acyloxyacyl hydrolase)
- CD8B (CD8 subunit beta)
- TRBV27 (T cell receptor beta variable 27)
- NOSIP (nitric oxide synthase interacting protein)
- GIMAP7 (GTPase, IMAP family member 7)
- GPR171 (G protein-coupled receptor 171)
- TRAV17 (T cell receptor alpha variable 17)
- TRBV2 (T cell receptor beta variable 2)
- S1PR4 (sphingosine-1-phosphate receptor 4)
- CD2 (CD2 molecule)
- SLAMF6 (SLAM family member 6)
- ZBTB16 (zinc finger and BTB domain containing 16)
- TRBV6-5 (T cell receptor beta variable 6-5)
- CD96 (CD96 molecule)
- IRF1 (interferon regulatory factor 1)
- TRAT1 (T cell receptor associated transmembrane adaptor 1)
- SLA2 (Src like adaptor 2)
- IL7R (interleukin 7 receptor)
- TRBV5-1 (T cell receptor beta variable 5-1)
- GRAP2 (GRB2 related adaptor protein 2)
- ICOS (inducible T cell costimulator)
- TRAV12-3 (T cell receptor alpha variable 12-3)
- TMEM71 (transmembrane protein 71)
- THEMIS (thymocyte selection associated)
- NCR3 (natural cytotoxicity triggering receptor 3)
- TRGC2 (T cell receptor gamma constant 2)
- TRAV4 (T cell receptor alpha variable 4)
- TRBC1 (T cell receptor beta constant 1)
- TNFSF8 (TNF superfamily member 8)
- DPEP2 (dipeptidase 2)
- TRBV29-1 (T cell receptor beta variable 29-1)
- SH2D1A (SH2 domain containing 1A)
- PYHIN1 (pyrin and HIN domain family member 1)
- SCML4 (Scm polycomb group protein like 4)
- TRBV18 (T cell receptor beta variable 18)
- IL18RAP (interleukin 18 receptor accessory protein)
- TBX21 (T-box transcription factor 21)
- TRBV5-4 (T cell receptor beta variable 5-4)
- GZMH (granzyme H)
- TRBV7-2 (T cell receptor beta variable 7-2)
- CST7 (cystatin F)
- KLRB1 (killer cell lectin like receptor B1)
- CD247 (CD247 molecule)
